Organism: Homo sapiens
Source: Harmonizome dataset GeneRIF Biological Term Annotations
Set type: biological term
Association: gene-biological term associations from literature-supported statements describing functions of genes
Measurement: association by literature curation

Genes (26):
ABCB1 ABL1 AICDA BCR CBFB CD24 CD34 ETV6 FLT3 GATA1 IDO1 IGFBP2 JAK2 KAT6A KIT KMT2A MVP MYH11 NCOA2 POU2F1 PRAM1 RB1 RUNX1 TXNIP WNT5A
WT1

Gene set: myelocytic
